microRNA set: NONHSAG007992
Species: Homo sapiens
Database: miEAA, NPInter mature

microRNAs (14):
hsa-miR-106a-3p, hsa-miR-106b-3p, hsa-miR-129-5p, hsa-miR-142-3p, hsa-miR-144-3p, hsa-miR-20b-3p, hsa-miR-340-5p, hsa-miR-374a-3p, hsa-miR-374b-3p, hsa-miR-410-3p, hsa-miR-519d-3p, hsa-miR-526b-3p, hsa-miR-5590-3p, hsa-miR-93-3p
